Disease: congenital afibrinogenemia
Species: Homo sapiens
Database: Alliance of Genome Resources disease annotations
Description: A blood coagulation disease that is characterized by an impaired blood clotting resulting from a lack deficiency of a the fibrinogen protein (coagulation factor I).
Identifier: DOID:2236
Synonyms: afibrinogenemia; AFIBRINOGENEMIA, CONGENITAL; afibrinogenemias; Congenital Afibrinogenaemia; Congenital Afibrinogenaemias; Congenital Afibrinogenemias
Parent terms: is a autosomal recessive disease; is a physical disorder; is a hemorrhagic disease; is a Inherited Blood Coagulation Disease; is a Coagulation Protein Disorders
Evidence codes: IAGP association of genotype and phenotype; IEA electronic annotation

Associated genes (3):
- FGA (fibrinogen alpha chain): implicated via orthology, IEA based on fga (Dre) | implicated, IAGP PMID:10602365; IAGP PMID:15795544; IAGP; 1 more
- FGB (fibrinogen beta chain): implicated, IAGP PMID:12393540; IAGP; IAGP PMID:12511408; 2 more
- FGG (fibrinogen gamma chain): implicated via orthology, IEA based on Fgg (Mmu) | implicated, IAGP PMID:11001903; IAGP PMID:15284111; IAGP; 9 more
